cisplatin drug pathway
Rattus norvegicus, Rat Genome Database Pathway Ontology annotations

The pharmacokinetics/pharmacodynamics of cisplatin, a platinum (Pt) containing drug widely used in the treatment of solid tumors. Cisplatin is the most potent of such drugs, it si also the one with the strongest toxic side effects. Nephorotoxicity and ototoxicity are among the primary toxic side effects. Genetic variations can result in changes in drug availability and can cause differences in the response of the organism to the drug.

Identifier: PW:0001508
Parent terms: is a platinum (Pt) containing drug pathway
Evidence codes: IDA direct assay; ISO sequence orthology

Genes annotated directly (9):
- Atox1 (antioxidant 1 copper chaperone): ISO PMID:23936210
- Atp7a (ATPase copper transporting alpha): ISO PMID:22796517
- Atp7b (ATPase copper transporting beta): ISO PMID:22796517
- Hmgb1 (high mobility group box 1): ISO PMID:20046924
- Slc31a1 (solute carrier family 31 member 1): IDA PMID:23123662; ISO PMID:22796517
- Ssrp1 (structure specific recognition protein 1): ISO PMID:20046924
- Tbp (TATA box binding protein): ISO PMID:20046924
- Ubtf (upstream binding transcription factor): ISO PMID:20046924
- Ybx1 (Y box binding protein 1): ISO PMID:20046924
